Gene set: 18667080-TableS9
Species: Homo sapiens
Database: Enrichr library GeneSigDB
Study: PMID:18667080
Set type: gene signatures transcribed from tables of published papers
Resource: https://pubmed.ncbi.nlm.nih.gov/22110038/

Genes (534):
AAGAB, AAK1, ABAT, ABCB7, AC006146.1, AC012379.1, AC012651.1, AC016732.2, AC019178.1, AC100786.2, ACKR3, ACSBG1, ACTN1, ACTR2, ACTR3, ADGRG2, ADGRL2, ADIPOQ, ADORA2B, AHCYL1, AKAP12, AKR1C2, AL161668.3, AL356057.2, AL359758.1,
ALDH1A2, ALDH3A2, AMIGO2, AMZ2, AP001208.2, AP2M1, APBA3, APP, ARCN1, ARHGEF2, ARL1, ARL4C, ARL6IP5, ARPC2, ART3, ASF1A, ASPM, ASPN, ASS1, ATG12, ATP2C2, ATP5F1B, ATP5F1C, ATP5MG, ATP5PO,
ATP6V1H, ATP8A1, ATXN3, AURKA, AXL, BARD1, BAZ1A, BBS9, BCL2L13, BCLAF1, BRCA1, BRD2, BRS3, BTF3, BTG1, BTN3A2, BTN3A3, BUB1B, BUB3, C1QBP, C2CD3, CA12, CA2, CADPS2, CALB2,
CALM1, CAMK2N1, CASP1, CASQ1, CCNB1, CCNB2, CCPG1, CCT2, CCT5, CD200, CD24P4, CD47, CDC123, CDC42EP3, CDH10, CDH11, CDK1, CDKN1C, CDO1, CELF2, CENPA, CENPN, CENPU, CEP55, CERS6,
CFAP298, CKAP2, CKMT1A, CKS1B, CKS2, CLDN10, CLEC2B, CLIP1, CNIH4, COL14A1, COL17A1, COL1A2, COL4A1, COL6A1, COL9A2, COPB1, COQ2, CPE, CRIM1, CRYM, CSE1L, CSNK1A1, CTB-33G10.1, CTSB, CYP11B1,
CYP1B1, DCT, DDX3Y, DHFR, DKK1, DLGAP4, DLGAP5, DLX4, DND1, DNM1L, DOCK10, DPYSL2, DSG1, DTL, DZANK1, ECT2, EDF1, EDNRA, EDNRB, EFS, EGR1, EIF1AY, EIF2S1, EIF4E2, EIF5B,
ELF5, EMP1, ENGASE, ENOSF1, ENPP1, ENPP2, ENSA, ENTREP1, EPAS1, EPS15L1, ERAP2, ERMAP, ESD, ESF1, ESRRG, ETFA, EXPH5, FAM174B, FAXDC2, FBL, FBXO11, FBXW7, FGF9, FILIP1L, FLG,
FOXC1, FOXF2, FRZB, FST, FXYD6, FYN, FZD1, FZD7, GAS2, GGH, GLDC, GNRHR, GPM6B, GPRASP1, GRB10, GSTM3, GSTM5, GULP1, GYG2, H2AZ1, H2AZ2, HBA1, HDAC9, HEBP1, HEPH,
HEY1, HIBCH, HIKESHI, HIRA, HLA-B, HLA-C, HLA-E, HMMR, HNRNPD, HNRNPM, HSD11B1, HSDL2, HSP90AA1, HSPA14, HSPA4, HSPA5, HSPA9, HSPD1, IGFBP3, IGFBP5, IL20RB, IMPA2, IMPACT, IPO7, ITGA10,
ITM2A, J01415.29, JRKL, KDM4C, KIAA1549L, KIF11, KIF14, KIF15, KLHL24, KPNA2, KPNB1, KRR1, LAMA4, LAMB4, LAMP1, LAMTOR5, LAP3, LAPTM4B, LDHB, LEPROT, LGALS7B, LHX2, LIAS, LMCD1, LSM3,
LTBP1, LTBP2, LUC7L3, LY6D, M6PR, MAD2L1, MAGI1, MAGOH, MAL, MALT1, MARCKSL1, MAST4, MBD4, MBP, MCAM, MCM4, MDH1, MELK, METAP2, MICAL2, MID1, MIF, MIPEP, MLANA, MLLT11,
MLPH, MNMIP1, MRFAP1L1, MRPL13, MRPL39, MRPL42, MRPS15, MSH2, MTCH2, MTF2, MTPAP, MTUS1, MTX2, NAA15, NAA35, NASP, NAV2, NCAPG, NDC80, NDUFS1, NEBL, NEDD9, NEFL, NFATC1, NFIB,
NGRN, NHP2, NIT2, NME1-NME2, NOVA1, NPEPPS, NPY1R, NUDT1, NUDT6, NUP37, NUSAP1, OLFM4, OPHN1, OR1D2, PAICS, PANK4, PAPSS1, PBK, PCSK2, PDCL3, PDE3B, PDGFB, PDGFD, PDZRN3, PEX13,
PEX16, PHF8, PK4P, PLA2G4B, PLAG1, PLAUR, PLPP1, PLPP3, PLXNC1, PMAIP1, POGK, POLE2, POLR3C, PON2, PPIG, PPP1R7, PPP2R3C, PPP2R5C, PRC1, PRDX2, PRIM1, PRPF19, PRPF4, PRPF40A, PRRG4,
PSMA1, PSMA3, PSMA6, PSMA7, PSMB1, PSMB4, PSMB8, PSMB9, PSMC2, PSMD1, PSMD6, PSME1, PSPH, PTGER3, PTP4A2, PTTG1, PUM3, PWP1, PXDN, RAB2A, RAB31, RAB5IF, RACGAP1, RAD51AP1, RAD51C,
RANP1, RASGRP1, RCHY1, RDX, REEP1, RFC2, RIN3, RIPOR1, RMND1, RNF13, RNF141, RORA, RP11-204C16.4, RP11-35N6.1, RP11-395L14.17, RP11-568G11.3, RP11-67F24.1, RP11-738E22.2, RP11-79D8.2, RP11-848D3.1, RP3-370M22.6, RP4-788L13.1, RPL37A, RPL39L, RPN2,
RPS10, RPS11, RPS16, RPS20, RRAGD, RRM1, RRM2, RUNX1, RUNX3, RXYLT1, SAYSD1, SCAMP1, SCRN1, SECISBP2L, SEMA5A, SEPHS1, SERBP1, SERPINB7, SERPINE2, SGSM2, SH3BP5, SHANK2, SHCBP1, SIDT2, SIRT3,
SIVA1, SKAP2, SKP2, SLC24A2, SLC26A10P, SLC27A6, SLC2A3, SLC6A13, SLC6A14, SMARCA2, SMC4, SNAPC1, SNORA69, SNORA70, SNW1, SNX2, SOBP, SOWAHC, SOX4, SOX9, SPRR1B, SQOR, SRGN, SRP72, SRSF10,
SRSF3, SRSF5, SRSF7, SSBP1, SSBP3, STAT2, STON1, SULF1, SUMO1, SYDE1, SYN2, SYNCRIP, SYNJ1, TAF1D, TARS1, TBC1D9B, TCEAL2, TCF7L2, TENT5A, TFB2M, TGFBI, THADA, THBS1, THY1, TIMM23,
TIMM8A, TM2D3, TMEM14DP, TMEM260, TMEM47, TMEM70, TNFSF10, TNPO1, TNS1, TOP2A, TOX, TRAPPC4, TRO, TRPS1, TTC3, TTF1, TTK, TUBA1A, TUBB3, TXN, TYMS, TYRP1, UBE2V1, UBR7, UBXN4,
UFSP2, UGP2, UQCRC2, USO1, VAMP1, VAMP8, VAT1, VCAN, VDAC1, VRK1, VSNL1, VWA8, WFS1, WIF1, WIPI1, WNT4, YWHAB, Y_RNA, ZBTB20, ZBTB35, ZC3H15, ZCCHC24, ZEB2, ZFAND3, ZIM2,
ZKSCAN7, ZNF236, ZNF280A, ZNF677, ZNF710, ZNHIT3, ZSCAN2-AS1, ZWILCH, ZWINT
